Phenotype: Fibular aplasia
Species: Homo sapiens
Database: Human Phenotype Ontology gene annotations
Description: Absence of the fibula.
Identifier: HP:0002990
Synonyms: Absent calf bone; Absent fibulae; Absent-hypoplastic fibulae
Parent terms: is a Aplasia/Hypoplasia of the fibula

Genes with this phenotype in their diseases (10):
- LMBR1 (limb development membrane protein 1): acheiropody (OMIM:200500, very frequent); Isolated acheiropodia (ORPHA:931, very frequent)
- RBM8A (RNA binding motif protein 8A): Thrombocytopenia-absent radius syndrome (ORPHA:3320, occasional); thrombocytopenia-absent radius syndrome (OMIM:274000, 1/26)
- GDF5 (growth differentiation factor 5): fibular hypoplasia and complex brachydactyly (OMIM:228900, very frequent)
- BMPR1B (bone morphogenetic protein receptor type 1B): acromesomelic dysplasia 3 (OMIM:609441, 1/1)
- CPLANE1 (ciliogenesis and planar polarity effector complex subunit 1): orofaciodigital syndrome type 6 (OMIM:277170, 1/12)
- WNT7A (Wnt family member 7A): Fuhrmann syndrome (OMIM:228930); Phocomelia, Schinzel type (ORPHA:2879, very frequent); phocomelia, Schinzel type (OMIM:276820, very frequent)
- FLNB (filamin B): Atelosteogenesis type III (ORPHA:56305, occasional); Boomerang dysplasia (OMIM:112310); atelosteogenesis type I (OMIM:108720, 1/1)
- TBX15 (T-box transcription factor 15): pelviscapular dysplasia (OMIM:260660)
- FLNA (filamin A): Otopalatodigital syndrome type 2 (ORPHA:90652, frequent)
- AMER1 (APC membrane recruitment protein 1): osteopathia striata with cranial sclerosis (OMIM:300373)
